microRNA set: stimulatory C-type lectin receptor signaling pathway (GO:0002223)
Species: Rattus norvegicus
Database: miEAA, GO Annotations indirect mature

microRNAs (1):
- rno-miR-542-3p
